acyl-CoA (9+3)-desaturase activity
Arabidopsis thaliana, Gene Ontology annotations

Catalysis of the introduction of a cis double bond at position 12 of fatty-acyl-CoAs that contain a cis double bond at position 9. Specific reactions include: (9Z)-hexadecenoyl-CoA + 2 Fe(II)-[cytochrome b5] + 2 H+ + O2 = (9Z,12Z)-hexadecadienoyl-CoA + 2 Fe(III)-[cytochrome b5] + 2 H2O; and (9Z)-hexadecenoyl-CoA + 2 Fe(II)-[cytochrome b5] + O2 + 2 H(+) = (9Z,12Z)-hexadecadienoyl-CoA + 2 Fe(III)-[cytochrome b5] + 2 H2O.

Identifier: GO:0102985
Synonyms: delta12-fatty-acid desaturase activity
Parent terms: is a acyl-CoA desaturase activity
Aspect: molecular function
Evidence codes: EXP inferred from experiment; IEA electronic annotation

Genes annotated directly (1):
- FAD2 (fatty acid desaturase 2): enables, EXP PMID:8685264; IEA
